Organism: Homo sapiens
Source: Probes & Drugs

Targets (6):
- DRD1 (dopamine receptor D1): biochemical pActivity 6.0
- DRD2 (dopamine receptor D2): cellular pActivity 8.82
- DRD3 (dopamine receptor D3): cellular pActivity 8.57
- DRD4 (dopamine receptor D4): cellular pActivity 9.39
- HTR1A (5-hydroxytryptamine receptor 1A): biochemical pActivity 8.17
- HTR2A (5-hydroxytryptamine receptor 2A): biochemical pActivity 5.89

Compound: PD120949
